FOXH1 (forkhead box H1)
Homo sapiens, ChEA3 tissue library, urinary

Content: genes co-expressed with the factor in samples of this tissue

Co-expressed genes (300):
SLC7A3 VRTN POU5F1 CACNG7 ZSCAN10 DPPA5 GUCA1A OPTC CNMD CRIPTO HES3 DNMT3B NANOGP8 CYP2A13 CPNE9 TRIM71 C1orf94 UCMA USP44 C13orf42 PHC1 RP11-277E18.2 FAM131B NLGN4X L1TD1
CRABP1 PMEL ZFP42 RP11-640N20.6 TERF1 SOX2 CCDC63 FGFBP3 LIN28A AASS CFAP95 CRYBA4 GABRA5 C19orf84 RPL39L RP5-1155K23.4 DPPA4 RIT2 CTD-2537I9.19 NKAIN1 NR6A1 GRPR TUNAR POLR3G RND2
PLA2G3 LRAT SYNDIG1L GABRB3 HCN4 CRYGEP IGSF1 SEPHS1 LRRN1 GET1P1 HAPLN4 GPC4 SALL2 VN1R46P LHFPL1 CHGA GYG2 ANOS1 CAMKV LRRK1 OTX2 PTPRZ1 RP11-359E7.3 HLA-DPA3 GPR176
UGP2 GH2 SYT6 CTD-2561J22.3 CYP2S1 C5orf47 TMEM151B CUZD1 FEZF1 HSP90AB1 GPR139 NAP1L3 FOXA3 APELA GARIN1B GRID2 PABPC1L2B TMEM132B CENPVL1 RP11-141O19.1 PPM1J RP11-547M24.1 TNNI3 BNIP3P9 ECEL1P2
RP11-350D17.3 ECEL1P1 GLT1D1 EIF4E1B AP1S2 PDZD4 PLAAT5 MEGF10 KRTAP13-4 ADD2 RP11-168P6.2 MTA3 STK26 ZIC3 TEX13B PCYT1B M1AP RP11-114H24.2 GLS2 DPPA3 OR52A1 TAFA4 ANO10 VASH2 PKIB
SLC2A3 PROKR1 PRDM14 ACTN3 RP11-320A16.1 HHLA1 PTPN5 RMI2 DAZL RP11-486M3.3 AC072052.7 NLN GPM6B HNRNPA1 RBPMS2 HTR1A ABHD12B CTPS2 CST11 MSANTD3-TMEFF1 ATP1A2 FKBP1B GPR19 AKAP14 CATSPER4
B3GNT7 SINHCAF EQTN CCKBR PAICSP7 RP11-240B13.2 OR52N2 UNC5D CENPH CCDC172 ZDHHC22 IGSF21 CYP26A1 RIMS3 RAB39B OR7E5P TESMIN FAM209B CRYGB RNASEH1P1 THYN1 RP11-478C6.5 CCNG1 IGLON5 RP11-359H3.1
GDPD2 GFY TENT5B DPPA2 GTF2E1 SNRPN TMEM121B PDYN PHC1P1 PROKR2 JPH4 IDO1 TPTE2P4 CCNB1IP1 VAT1L HSPE1-MOB4 MOB4 PYDC1 ZNF649 CA11 SOX3 RP11-575M4.1 LCK IGF2BP3 NAP1L2
TNFRSF8 INPP5F HTR3A PRB3 MSX2P1 LCMT1 CLDN6 ZFAND6 RLN3 OLFM2 CALN1 FAM86C2P SALL4 SPATA31A6 NANOGP2 TNFSF11 DPYSL3 SCGB3A2 CRYBB1 PLP1 RP11-554D14.2 PSIP1 ACTL6B SEPTIN3 TSGA10IP
RTN4IP1 NFE2L3 ZNF589 CEBPZ CDX4 LCN9 CDCA7L CCDC92B CD24 NKX1-2 SLC27A6 SYN3 EIF2AK4 NELL2 ZIC2 ZC4H2 NDUFAF7 ETV3L RP11-78F17.3 KIF5A PPIAP14 FXYD7 LRIG1 GFPT2 LRRC37A12P
RP11-81H14.4 CHRNA9 GCNT2 NME8 SS18L2 MSH2 SLC16A1 NUDCD1 TMEM132D CLPSL2 MEIOB BOD1 CHEK2 RRAS2 NUDT10 RP11-284L19.1 NPIPA2 FAM90A28P SCG3 CTSV BUB1B PPP1CC MFGE8 GRIA4 RPL7P20
SELENOV HAPLN3 PSAT1 MAD2L2 PAK1 EXOSC7 KYAT3 CTD-2207O23.12 SFRP1 SLC25A3P1 RAB3C TULP1 AZGP1P2 TDRP ZMAT4 PIMREG EPHA1 CTD-2195M15.1 RCOR2 MAGEB17 FDFT1 C2orf78 FNDC7 ATIC GJA1
